Organism: Homo sapiens
Source: Harmonizome dataset Heiser et al., PNAS, 2011 Cell Line Gene Expression Profiles
Set type: cell line
Association: gene-cell line associations by differential expression of gene across cell lines
Measurement: gene expression by microarray

High expression (1358):
WNT10A, ALDH3A1, MSR1, SALL4, KRT13, ADH7, HLA-DPB1, CNTNAP4, FOXQ1, NDRG4, ANXA10, GIPC2, DDX53, MZF1, SLITRK3, KRT3, PADI6, MMP13, WDR72, ZNF274, CYP2S1, CAT, NECTIN1, JUNB, NRG4,
HAND1, COX4I2, ECSIT, PRKRA, FABP6, ZBTB45, HOXA7, ZNF446, DUOXA1, CDX2, CDK2AP2, CYP4F11, ZNF488, AGBL5, FOXF2, ZSCAN22, DSCR8, HOXD10, EPB41L1, CAPN1, SYTL3, TMEM117, E2F8, SOX7, HERC2,
SARS2, CRELD1, OLR1, RNF26, UCHL1, CSRP2, SHF, PSMA1, ZNF8, CALR, ADGRE1, DYSF, HERC2P2, RFT1, COMMD9, AURKB, KPTN, DNAH8, ZNF675, P2RY1, THUMPD2, PNKP, TRIM28, ID1, TK1,
TLN2, HSP90B1, IFT172, FOSB, GPX2, STRN, RPS5, TP73, FGF19, DHX57, FBXO3, MNT, PTHLH, SEZ6, ZNF324, PROC, LMNB2, BAIAP2, ANK1, UGT1A1, HOXD11, ZNF544, PAX3, HOXA11, RAG1,
UBE2M, PRKD2, TMEM102, EGR1, PLEKHA7, NCOR2, TFEC, LHX9, GDA, CARD11, CLDN11, ZNF584, LIN28B, HCLS1, GJB4, DPRX, PTPRR, UPK1B, MAB21L1, SPANXD, MMP1, CLCA4, MAGEA10, ALOX12, VIT,
HVCN1, DPPA2, NTSR1, NLRP7, ADARB2, IL22RA1, PCYT1B, DLK2, ZNF219, DENND3, TBL3, SMYD5, CCDC91, PEX10, NAALAD2, RNF149, CAPRIN1, MDGA1, RAB11B, MX2, OTOP2, CHMP2A, CYP4F3, ATPAF2, HAAO,
MAP2K7, DSCR4, SOHLH2, HOXD9, ZNF215, RPUSD3, SLC16A12, TRPV4, MRPL28, MINK1, SLC12A6, GPR153, OR4C6, IGFBP6, EDAR, SERGEF, KCMF1, PDLIM1, NAT10, CCDC8, HEPHL1, PGAM5, CASP5, FFAR3, CD86,
TP63, MAN2B1, LPXN, FOXL2, PLCB3, TSLIG3B, TAF10, RIPK4, CYFIP1, NRM, CIT, KEAP1, SOX15, APOL1, KLK11, CHID1, YPEL4, PDE6A, TRIM44, NEK7, PXMP2, GPC1, TMPRSS4, USP47, ASCL3,
COPB1, PANK4, SERPINA7, CD38, SESTD1, LCE3C, HOXA1, GNA13, ADH1A, UPK2, IZUMO1, SLC38A4, PPP2R1B, KIF13A, OVOL1, CHRM3, RTP1, CLP1, APIP, HKDC1, SLCO1B3, MAGEB3, GALM, ABTB3, GPX3,
GRK5, LLGL1, COX10, TIPE1, WNT7A, LAMA5, PRKCZ, HOOK2, CCNB3, AADAC, KLK10, ZFP57, SAAL1, H1-3, FZR1, BMAL2, MAGEA5P, SLC22A3, CAD, VILL, XAB2, FCHSD1, TPRXL, TYRO3, JAGN1,
FGFBP1, RAP2B, FAT2, HOXA13, CDH18, BCAT1, PPP1R15A, LMO2, MAP3K4, B9D1, MAGEA9, ELMO1, NIPA2, PDHX, CCR9, PXN, HTATIP2, RPAP1, UBE3A, EPHB2, GJB6, CREG2, DUSP9, SPANXA1, RYR2,
SPP1, MAGEB2, SPANXC, AIM2, CDH8, PLCXD3, STK33, KIF20A, ISL1, NRSN1, LRP4, POLR2A, SPAST, NUSAP1, CALB1, COX7B2, H1-5, AHCY, TFAP4, TALDO1, PITRM1, ANKMY2, PPP2R1A, PANX2, GAP43,
KCNH4, ATP2A2, OLFML2A, KIF15, THOC6, NID1, GPR85, CRYGB, NIPA1, UBE2I, FBXW9, SKI, RPUSD2, NOS1, DHX37, NRN1, PNPLA5, TUBGCP4, CCNF, RALY, ANKH, BTBD10, KCNJ15, PTK2, HS3ST3B1,
IRS2, EXOC6B, ZNF559, NCKAP1, SLC47A2, RBM14, IFNK, CDH10, ANXA11, DLL1, GRIN2D, TSPAN7, CSMD1, SPOCK3, PEX14, CDH7, FBXL12, TCTN2, PEMT, NLRP11, ADAM23, TOX2, CENPA, NR5A2, CAVIN3,
PPP1R14A, TTBK2, ILK, TRIM16L, PCSK5, GAL3ST4, PIK3C2A, ZNF143, ARHGAP23, CLPB, INTS1, STK11IP, HIPK3, LGR6, NR2E1, TAAR6, POP4, ALDH1A1, SERTAD1, ISOC2, INTS11, AKR1C3, HMGA1, SLC10A4, PRSS16,
MAGEA4, NR1H2, CCN6, ARL6IP4, NLRP2, TMPRSS11E, CDKL2, GAL, GPR78, SSRP1, DGKG, PCSK9, IL38, AGPS, LRRC45, FCHSD2, ALDH16A1, CLIP2, POLD1, TRIM31, CCDC34, SP7, OR6M1, MAGEA11, WDR90,
NRBP1, GALNT14, GTF3C2, KIN, GLI2, AFAP1L2, ZFPM2, NFE2L2, FDXR, CHTF18, GRTP1, CLDN8, TRAF6, GBGT1, GLT8D2, NET1, ACADVL, SCAF1, SPC24, PTH2R, SEC16B, FEZF1, SNRPA, PLD2, PIK3CG,
PAQR9, HSPA5, MUC4, MAP2K3, IFT70A, ZNF408, TIMP4, PLTP, ARTN, TRIM7, LIN7C, COL7A1, CES1, DHRS9, NPHP4, MKI67, SERPINB13, GALR2, HOXD13, LUZP2, CDH6, FYB1, THY1, ACOT11, TUBGCP3,
MSLN, HAS2, PPIB, ALG9, HS3ST1, HOXD4, ARHGAP25, DDX6, BCAT2, HPS6, XDH, ALKBH7, PRSS3, FSCN1, ARSL, CPZ, OR8G1, ZDHHC5, POLE, GJA9, MRPL17, H1-1, PCBP1, HRG, KIF18A,
FOXG1, PTN, HPGD, PPP2R2B, MAD1L1, CNTN5, KBTBD11, ZNF440, GJB3, UBE4B, EPHA2, MAPK12, RAI1, RNASEH2C, TENT5D, NUDT14, RANGAP1, CAMKK1, TELO2, TRIB1, CCDC9, FARS2, TCF15, ITGA6, PORCN,
PCDH7, PLEKHA3, PRM2, NDN, BCHE, RAPGEF3, HSPA12A, SEMA4B, SOSTDC1, H2AX, CARD6, RHOBTB3, KCTD11, ADGRD1, TMC6, CGB7, ID3, DENND2B, KRT4, KLHL13, MYOM2, KCNK9, PLEKHA1, LRFN4, CHMP6,
TOLLIP, MIB2, TRIM29, ZNF329, JAG2, EPN1, TMEM11, FTL, SUPT7L, PTPRZ1, ZNF497, PLXNA1, H2BC15, SH3BP1, CYP4F2, PRDM5, OR52A4P, KNL1, ZNF414, ZNF606, DLAT, CCDC68, CER1, OR52K2, RFX1,
SF3A2, BRMS1, APOL2, EIF2AK2, OR2D2, ZFP64, CH25H, PFN1, FLT3LG, PTBP1, SLC2A1, EHBP1L1, TNFAIP2, HTR1D, KLHL21, ZNF165, SLC10A6, BCL9L, MED19, NPVF, SCRIB, FTHL17, MC2R, CFAP251, ITPKA,
TTC22, AKR1C1, GPI, PLA2G4B, ACP5, USF2, OR2A12, LCK, LY6D, LDLR, KCNH5, ZNF416, MEF2C, OIP5, RRAS2, CLIP4, H4C1, CPA4, MAN2C1, MORN2, MYH13, PRDM11, AKAP8, PAX6, GET3,
ZNF513, PELI2, SLC25A22, MEIS2, SACK1H, POMP, HASPIN, CSAG4, CD300LF, DSG4, MED21, RPS6KA4, HYOU1, MUC16, ARCN1, TMSB4Y, GALNT5, HOXA2, AKT1S1, FBXL13, MARK1, MAP3K14, AMIGO2, PIH1D1, CENATAC,
IL1RAPL1, KLF5, LRRC8D, CDK2AP1, TRHDE, ADGRE3, VAX1, ITGB4, PLA2G4A, PSMB6, RNF19B, LIG1, MKRN3, SLC47A1, SACK1A, NEFH, AKR1C2, MED16, TM4SF19, ZDHHC13, ARMC7, EDNRB, RBP7, TAFA1, RELA,
PPFIBP1, TAF2, BMP3, RGS14, INTS4, SLC6A2, SACK1G, NRG1, FEZ2, RPS13, EYA4, SERPINB5, PRSS2, MLLT11, XAGE1B, SLC7A11, SEMA3D, NR1D1, AJAP1, LCP1, NKX1-1, KHSRP, OR4N5, CARD10, ALOX5,
ZNF473, YIF1B, DRG2, CSTA, PTGS2, NCOR1, H2AC13, MRPL11, TRIM17, INPP5A, SLC37A2, KLF10, BBS1, DERL2, LRRC57, DUOX1, FBXL21P, PLCD1, CLXN, IKZF2, SERPINB9, PIM1, H2BC1, DOCK6, SLC7A5,
PHF13, ALX1, PGD, BCL2L12, MATK, OR2AK2, NTF3, CDA, ZNF512, KREMEN1, ITPRID2, MFAP1, PPIL1, ZNF551, PNPLA6, IER5, KCNA7, OR13F1, PREB, TMEM143, TNFRSF8, SV2A, EFNB1, HOXB5, CMTM5,
ZNF804A, MSTN, ITM2B, HADHB, NPAS1, PJA1, OR8D4, MRPL40, AASS, OXER1, ZNF317, BARX1, CBR1, CCNA2, H2BP1, PKP1, SNX10, CMTM2, SNX17, CCDC12, NNAT, MVK, SDHD, CARM1, NXT1,
GNA15, EDARADD, FUT1, SLC3A2, MED25, NLRP13, PARVA, HOXA6, ZNF341, TBX5, IL3, RAB38, KIAA0753, NGFR, SART1, NFRKB, CD74, CNTROB, APBA2, GREM1, LY6G5C, H2BC14, HHEX, OR51E1, SERPINB2,
DDB2, HBEGF, SMARCC2, KLC2, A1BG, G0S2, PDIA3, VPS37B, TOX, DHRS3, MAP3K11, CDKN2D, ATP5F1C, PCSK1, EMCN, KRT6A, LAYN, SLCO3A1, ANKFY1, ARHGAP45, KRT5, GATD1, CORO1C, PKD1L1, HAS3,
COG6, IL17RE, DHPS, RIT2, SYK, SAGE1, ZFP42, GPA33, PADI1, IL15RA, JARID2, ZNHIT2, SCGB3A1, CTNND1, H2AC8, CCDC90B, DMRTA2, PELI3, PLSCR3, TPH1, HOXB8, MRPL4, NPPB, DVL2, DNAJB1,
LRRC8A, CCNE1, CD1D, ACOT7, FGF11, UPK3B, MRPL13, BTN3A1, TRPA1, CCNA1, DEK, CD1C, RARB, FBL, CASP4, FOXO1, LRP1, IER2, PLA2G10, COL17A1, ENPEP, ZFPL1, SLC25A11, PROKR2, MED11,
OSTN, CLEC2B, GANC, ADH1B, TIMM10, FGFR3, PARVB, PEX5L, GJB5, FXYD3, MFN2, NLRP1, RXRA, RETSAT, FOXL1, PERP, MXRA5, ATF7IP, KRT6C, LBX2, MED9, RNF167, SH2D3A, ATP1B3, DISP2,
GULP1, YARS2, SMC3, RAB35, ARSI, QTGAL, TNK1, TNFRSF14, CDK5RAP1, H1-2, SOX21, AQR, KIF23, GCLC, ESX1, GDF11, EXOSC10, PTS, CD44, GMDS, YJU2, HDAC3, TLL1, EHF, SOX17,
MNS1, TTC27, MCTP2, KIAA0040, SPATA4, ADCK5, IRAK3, CYRIB, SH2D1A, KRT2, IL20RA, CTLA4, IL18RAP, CSAG2, PRMT1, SGCZ, TPP2, TMEM37, TAGLN3, ETFB, ELAVL4, ZFHX4, AXIN1, COTL1, CCNYL1,
H2BC26, ULBP3, PITPNM1, SHKBP1, FSD1, ITGA2B, VSX1, QTRT1, F3, FOXC2, PRRX2, B3GALT2, MYO1B, EIF3B, ZBED2, CCDC85B, SPO11, FLII, LGALS3BP, SYCP2L, FAM43A, FOSL2, ZNF556, CNTNAP3, DPAGT1,
BCL7C, UNC5B, SMAD9, FST, HOXD3, MARCHF1, SAMD5, PSMC3, TOP1MT, IAPP, NAP1L2, ZNF26, DNAJB11, NMU, SIX2, ARL14, SLC30A3, TMEM54, WNT7B, ADH6, MPZ, KRT78, PTPRB, OAS3, CYP2B6,
PPP1CC, CCDC140, CLCN2, POLR3B, ALDH3A2, KRT14, MBOAT1, NKX2-8, ZNF600, ACP4, STX8, WEE1, IL20RB, ADAMTS12, TXNRD1, ICAM2, EIF3G, MMP26, ITIH2, RASSF5, ERAS, CDT1, CTDSPL2, PLAGL1, IGF2BP1,
WRNIP1, FLI1, ELAVL1, TRPM6, MCC, NUP62CL, CDRT4, OR2B2, H19, BIRC5, BTN3A3, PCDH20, NID2, ALKBH5, MALL, SH3RF2, OSM, RASAL2, OPA3, RAB10, RUVBL2, OR52D1, SKP2, PSMG3, ABCB11,
SMYD4, PHF19, LAMB3, ZNF135, TPX2, PRKD3, MYO18B, HS3ST3A1, FOXJ1, GGCX, MYL6B, NADSYN1, OTULINL, BAD, TRERF1, AP3S1, TERT, EPS8L2, P2RX5, PSMB1, PDE1B, GNB1L, NUDT1, CPA2, XKRYP7,
OR6C76, PAN3, TRAPPC1, HADHA, RIPK3, ABT1, GBP6, CCDC77, SSH1, NCF2, PLEKHM2, LUZP1, MLKL, NSUN6, PPM1G, MSX1, GIPC1, MAPKBP1, RCN3, ZNF432, PADI3, CDC42BPB, PIH1D2, TMC8, BNC1,
VAMP3, WIPI2, SNCA, NKX2-3, ACADL, TAF3, PPL, ZNF335, NUP35, MXRA7, AP1S3, STT3A, CDCA4, H2BC3, MDFI, U2AF2, SLC4A9, ADD3, KCTD14, LSR, FOS, NDFIP2, TMED1, OR8A1, BLCAP,
DUOX2, EVPL, CTSH, KRT1, OR10K2, TRIM66, ZNF134, CRLF1, NCAPD3, SEZ6L, NMB, PSMD8, AIFM2, PAK1, GJA3, PLAGL2, OR8U3, NUAK1, SLC27A5, MAP2K4, SMARCA4, DUSP26, HTRA3, PPARG, DUSP11,
NLRP9, MS4A6A, PCDHB18P, MAFF, IRF6, ZNF511, RNF6, KRTAP19-2, ORAI1, AP2A2, IGSF11, TMEM92, DTD1, PIN1, TGFA, CST9L, FOXC1, HS6ST2, CLPP, OBSCN, OR8G2P, IFT70B, IGFBP3, SCARA3, TNFRSF1B,
MICALL1, PCDHB1, SF3B2, CACHD1, EXOSC7, MICALL2, TMIGD1, FRMD8, NIBAN1, RCE1, ANKRD33, ALOX12P2, FOLR2, RTN4RL2, KHK, NGEF, EXOSC8, MIDN, MAP2K6, CPNE6, SAMD9, EHD2, CSTL1, PRELID2, EFHD2,
OR6N2, NAB1, PITX2, SEMA4F, SLC7A1, NAGPA, DDI1, RFX2, DLG1, PIK3CD, ABCC1, MPHOSPH9, HOXB6, ZNF418, CNKSR2, SLC6A1, HMBS, KCNQ2, SLK, TMPRSS12, H2BC6, SH3TC1, FUS, AMOTL1, STK11,
ADORA2B, ZNF200, GATM, EIF3K, SRXN1, THADA, TUBGCP5, RAVER1, CPSF1, HSPA12B, TSG101, KIF7, STARD4, RFC5, MPO, TMEM105, EFNB2, ADCY7, MCRS1, ZDBF2, ELAC2, CPOX, KIF9, CNGB3, ZNF502,
OR8B12, DUSP7, NCAPD2, ZC3H15, RPLP2, SMG6, SCYL1, EMP1, CKAP5, APOBEC3F, ACVR1C, NOC2L, ACR, ATG4D, CDX1, GNPDA1, SOX30, RASA4, ST6GALNAC1, FGFR1OP2, TAF7, FUT4, ATF7IP2, SUMO4, MAPK13,
CDCA7L, PTPN23, NR1D2, PAPLN, ASGR2, DDX54, ITGB8, TLR6, DLX6, OR4D9, IGFBP1, CIMAP1C, STAT4, KIF25, MGST2, SCGB1D4, EPOR, CST9, EMX2, ARPC4, IGLV3-21, MRPS12, TRIM59, SBNO1, UPF3A,
PYCARD, GZMA, NUDT15, PHLDB1, COMMD8, TIMM44, PRSS1, PDE9A, RPUSD1, CDC123, BAG2, LYRM4, CDK5R2, OR6Q1, IL21, RPL31, TTYH3, ZNF562, SDF2L1, DDX11, H2BC9, CA1, RPL18, IPO8, FXYD5,
YOD1, TRIP10, ZCCHC8, UGT3A1, OR1L1, DIPK1B, UBE2U, ZBTB44, LDHA, LRRC8C, MPZL2, EIF4A1, ARHGAP42, CHRAC1, TOM1L2, PPP5C, PPP1R13L, MTMR2, PHLDA3, SDF4, RBM4B, SPRR4, NDEL1, ARHGDIA, TBX15,
PRB3, PLA2G4D, EED, DERA, SF1, NDRG1, PUF60, RPL11, KRTAP20-1, KLF14, PCK1, HFE, UNG, GSTP1, EIF5A, NLRP4, OAS1, LRRTM1, GPM6A, NCKAP1L, TRADD, FIBP, FGD3, HOXA5, PGAM1,
H2BC13, FGF3, MAGEB4, NNT, DKK1, SLC24A2, TSPAN16, DIS3L2

Low expression (1132):
DCTN5, GSK3A, EDEM3, MRPL19, POLR1A, TCEAL2, STIM1, MTMR6, ITGB1BP2, PDCL2, CATSPER2, SAP18, DEFB128, CDCA2, IGLV1-51, AMELY, PALB2, DYNC2I1, TMF1, ZNF398, USP39, BET1L, COMMD3, ZNF576, EIF2AK3,
LYRM1, TMEM128, CHST5, DCP1A, IMMT, YME1L1, WAC, UBFD1, ARF4, MPHOSPH8, RAB18, HIVEP2, PSMD6, PTCD3, COMMD1, ZNF2, UAP1, POLR2I, LEPROTL1, NCSTN, RIDA, LMBR1, RNF146, GSTK1, RNF103,
RNASE6, MORN3, ACBD5, USP26, VPS45, HDHD2, ATP6V1E2, DEFA6, MOSPD1, ARID4A, RO60, GTF2H5, ASAH1, ZNF529, KRCC1, LAPTM4A, OR2AP1, PIK3R3, KCTD9, CAPNS1, IRX5, PDE6D, DDX1, STX12, ZNF449,
PIGZ, BMI1, ZNF146, FOXRED1, CPEB2, CX3CR1, IGLV5-52, LRRC18, PUM2, GLOD5, ZNF260, RABAC1, CHCHD1, ATAD2B, SMC6, DNAJC1, STYXL1, OR51A2, USP50, KRTAP21-2, FAM120C, ST7L, IGLV8-61, FIGLA, NUB1,
TBCEL, HCST, SERAC1, HERC3, ADAM20, MAGI1, HSD17B4, TRAM1, SCYL3, IL13RA1, PMCHL1, ZNF461, ERCC4, TBC1D9, SLC30A1, OR2G3, PSG1, RFPL4B, ERCC8, CDC73, TANK, VAMP4, FRMPD1, PEX6, CGGBP1,
PEX11B, KRTCAP2, CYP3A43, LETMD1, SFT2D1, KRTAP19-3, WFDC9, KIAA0319L, PPIL3, ZFYVE16, SETD7, SOS2, ACTR8, CCL8, COG7, ZNF425, LAMP2, DOP1A, TRPS1, TMEM187, TBC1D14, OR51G2, CDC37L1, MANBA, IQCH,
NFIB, OR2L3, PXK, NLK, FASTK, LONRF1, KRT26, DTNB, CLK4, OR1J2, TRAPPC6B, CASD1, HEATR5A, RCHY1, ZNF585A, DYRK1A, RIC8A, TGDS, MAX, SLC19A2, GLI3, VPS13B, RAB14, CASP2, ZC3H6,
TMEM175, CNFN, RPP14, PNLIP, TLR10, CUL1, SMR3B, PDE7B, SOX9, ATXN7, GALNT11, TMEM165, MMRN1, ASB15, HECTD3, TCAF1, UHMK1, MEIG1, PEX1, DLGAP4, LRIG1, LSM10, PARD3B, LRRN3, OR10H3,
DEFB131A, HDDC3, RWDD2A, COPS5, ACOX3, CRYGS, ALDH6A1, DMTF1, BCKDHA, KRTAP19-6, PPA2, RCAN1, SLITRK1, PITPNA, ZNF271P, RXYLT1, ITGB5, ART3, GCC2, ZKSCAN1, BAMBI, PDHB, SLC38A6, RAP2A, HYAL1,
REPIN1, MFSD1, CHURC1, EXOSC5, VPS53, MEF2D, CNDP2, S100PBP, IDH2, GRSF1, TAS2R42, ARL6IP5, IL1R1, NDUFB1, C5, PCCA, CCDC92, HIPK1, TOR1A, ZBED5, ZNF585B, APPL1, MAEA, GON4L, DEGS1,
ZNF248, UBAC2, WDR1, TMEM129, KCTD6, EARS2, ZMYM5, POLI, PEX19, ITSN2, SPATA6, SUCLG2, PCGF3, SHQ1, WDR35, IL13RA2, OR2D3, VCPIP1, REG3G, C1GALT1C1, PIP4K2A, SIRAL1, CREM, CRK, STX18,
SCRN3, TMED4, BLZF1, MRFAP1L1, CEACAM21, DEFB116, FOXP1, YIPF7, PPP1R9B, MSRB2, CABLES1, ITGA10, PTP4A2, LILRA5, FLAD1, VNN2, CCL4, TOR1B, TERF2IP, OR52L1, GPR119, ANGEL2, TAS2R5, SCAMP3, CD81,
VKORC1, OPN3, RIOK2, CCT6B, PFKFB1, BFSP1, ACTR1B, STAC3, IGLV7-43, RBM8A, GGA2, ZNF546, TSHZ1, UNC50, GAK, GEMIN8, IGLV5-45, CLYBL, RMND5A, SIRT3, ZNF526, OR10V1, SLC4A2, NICN1, TAFA2,
TRIM64, IRGQ, PIGG, KCNK17, PIGM, OR52M1, MASTL, GCNA, CUL2, CALCR, CHPT1, RRAGB, FGF7, OR6K3, SNAP29, RAMP3, ZMYM2, OR2L1P, PCDHA5, TSGA10, NOTCH2, LTA, TMBIM4, CCDC117, XRCC1,
ATG4A, ZFP30, ZNF568, PIPOX, ZCCHC2, TXNDC15, BCORL1, TM9SF2, OCRL, GDI1, TTC13, PBLD, B3GAT3, OR10A6, PI4KB, RPS27L, DENND4B, WDTC1, SLC39A6, MFSD8, CPB1, NDUFAB1, CRAT, GZMH, TTR,
ETHE1, OR11H4, ALB, ANKRD7, DPM2, KRTAP13-3, ASXL2, ZFYVE1, ZNF25, EPB41L5, ZNF619, DCP1B, MMP27, ZMPSTE24, B4GALT3, OR51I1, LYZ, ZDHHC14, ZNF212, R3HDM2, USP20, ZNF430, PPP4R2, ZNF236, ZNF195,
NECAP1, ZNF383, TTLL11, NXF5, ZNF100, THOC7, RFPL3, NUP58, ACVR1, LDAF1, RAB13, TCEAL4, LSM8, AP1S2, GATAD2B, RAB5A, SUCLG1, DNAJB6, ZNF566, UBE3C, CPB2, EPC1, SNAPC3, ACTR6, CYP7A1,
IFNA4, VPS37A, ZNF420, DCUN1D4, TMED8, RPIA, RNF181, GNPNAT1, LRFN3, ITPR1, DYM, PCDHB4, NR2C1, MRPS33, TMPRSS11B, MTFR1, PCMTD1, DNAJA3, MOAP1, KCNJ11, DDR2, ZNF567, KRT28, NAP1L4, SLMAP,
DHRS12, ZNF180, ZNF781, NOM1, QSER1, CCDC126, RHOC, POLN, SLC11A2, ADCY6, OR8J1, MED18, AIG1, NUDT10, MRFAP1, NCOA1, BACE1, OR11G2, RLN1, KLHL28, SLC22A4, KIAA0232, MBTPS2, ZNF431, TNFSF4,
MACROD1, MC5R, JAK2, GRAP2, CD300LB, ZNF282, FBXW8, VKORC1L1, CBLL1, ZNF138, HPS3, NBPF10, CDK5, MKKS, BMP10, TPM1, IMPACT, ZMAT3, ASCL1, YY1AP1, XRCC2, CTSO, ARGFX, ATP6V0D1, PPP1R7,
MRPS11, SLC25A36, NBPF8, RNF186, RAD52, ZDHHC9, DNAH14, WDR20, SLC35B3, ENTPD4, KCNV2, RNF141, SPATA17, JTB, TXNDC11, GMFB, ZNF783, ZNF396, OSTM1, DDX56, GALNT1, ARPC5L, SLC25A26, HNF1B, HOMEZ,
CYB5A, OR56A1, MRM3, SH3BP2, IL17RD, CAPS, CATSPERT, GLRA1, RNF135, ZNF654, CSPP1, NUDT6, THBS3, ATP6V1G1, NDUFB3, RINT1, MMP24, OR4K1, OR51A7, ACTR3B, MTM1, PMVK, TMEM79, GRIP1, AMY1A,
WDR26, PLD3, ZBTB10, ADHFE1, SATL1, ZNF746, GABRB2, RABGEF1, PGBD2, SRPRB, AMN1, PSPC1, MXD4, TRIM40, NAPG, AP3S2, SYTL2, SIRPD, BECN1, DUSP16, ZNF800, AP4M1, ADGRG4, SYAP1, LRRC27,
SERINC1, KLHL22, HS1BP3, SCARB2, MITF, VTN, DCTN6, DMXL1, DNAJB9, CLPS, MLLT10, SLC25A44, ATP7B, RGSL1, PVALB, BCDIN3D, AGGF1, BET1, PBX3, VLDLR, ASB3, SYNJ1, TTC32, ZNF56P, CHMP7,
PLA2G12B, STX1A, OAZ3, CYP46A1, WNT8A, RSAD2, HLCS, CTR9, UFC1, ZNF560, SLC25A16, PRICKLE2, TAS2R10, SLC1A1, PHF11, TMEM132A, CYP2U1, TXNDC16, CDX4, ANKRD26, ZNF227, BCAR3, LYPLAL1, PPIL6, ADAR,
A2M, ASPA, WFDC3, PDE4DIP, PIGN, NBPF15, RPS19, ZNF713, KRT25, DEFB125, RAD9B, CA5B, FNBP1L, EIF3M, THAP10, OR10G9, PPM1D, WIPI1, RRM1, OR6C68, ATP6AP1, PSG4, VPS36, CCNY, PNLIPRP2,
THOC2, GUCA1C, HPCAL1, GLOD4, DPY19L4, CPA3, MRAS, IFT20, SLC46A3, LRRCC1, RPA1, STK40, ATP6V0B, AMOT, MGRN1, MRPL35, PTTG1IP, TMEM70, KCNA10, SNX14, HAX1, CEMIP2, POLM, MACROD2, GNRHR2,
TNRC6C, TBC1D4, SOCS6, SRPRA, GTPBP10, ZNF571, CA10, ARHGEF9, NCOA2, BRD10, OTUD7B, EZH2, DGAT2L6, SSR4, UPRT, PNPLA8, THAP8, MAP2K5, E2F5, RIF1, USF1, ZNF786, SSR2, PECAM1, CDY1B,
COMMD10, ERMP1, PPIC, ZNF99, PTP4A1, HK2, SMPX, MIPEP, GSTCD, PHC2, NME3, EAPP, EIF4G2, CBY2, HMBOX1, LTBP1, KRTAP13-2, ZFP14, OR10G2, GRPEL1, KCTD18, GPR137C, ZNF596, PPOX, PPCS,
CFLAR, SEMG1, ADORA2A, EIF4EBP2, VPS72, FGFBP2, F8, MPPE1, NDUFA6, ATP6AP2, ZYX, HINT3, RNASE12, MRPL34, FAM131B, GPR155, RASSF3, ABCF2, DEFB104A, ZNF283, NBPF14, SLC31A1, PMPCB, RTN4RL1, SERPINA11,
TAGLN, ANKRD45, ZNF33A, TSC22D1, PABIR1, GLT8D1, LHFPL3, KRTAP19-5, DGKD, GAB1, ZNF24, EIF5B, GFI1B, RAP2C, RYBP, PTGR3, OR6N1, TLR5, GK5, MIGA1, SPAG6, SERPINI1, ZBTB43, OR1K1, NIPSNAP2,
NEK6, OPHN1, DHRS4, RNF14, ELP2, HYCC2, LACTB, MATN3, RNF4, PIGP, RGS5, CLEC4E, TCTA, SEMA4C, HIPK2, RHEB, CTBP1, SELENBP1, CPEB4, TRIM23, STK25, GBA2, TMEM176B, ZNF682, ZNF141,
KLHL8, OR10H4, ELMOD2, LETM1, TMCO1, ANGPTL3, DEFA5, YIPF1, ARSA, SPIN3, SCAMP1, INTS10, AMMECR1L, TSPAN9, KLHDC3, RFX5, TMEM60, BCL2A1, SLC6A4, CLMN, NIPSNAP3A, MUC1, VPS50, AMY2B, BPY2,
GLIPR1L2, RAB6B, HEXB, SLC28A3, KCNJ6, MMD, TMEM185A, SNTB1, DEFB127, PEX7, DOCK9, LPIN2, MAP3K1, SLC1A2, TMEM59, MMD2, ABI1, ATP6V1B2, CLN5, PLCD4, ZBTB41, ZCWPW1, PARP15, GDAP2, IFNA10,
PPP1R3E, NXF4, RBMY2BP, BBS12, ZCWPW2, DEPDC4, CPNE3, PRRC1, IGLV4-3, CD40LG, FDPS, CALCB, SIX5, TM2D1, TBXAS1, NR3C2, DEFA3, CXXC4, MAST2, PTPDC1, SERPINA3, TMTC4, ZNF226, ZNF668, MOGAT1,
MS4A5, DEFB119, POMGNT1, FAM135B, GORASP2, SGSM3, LYG1, PRLR, TMUB1, OSGIN2, ZBTB33, HS2ST1, TRIM32, IGF1, OGFRL1, BEST4, STOM, CCND3, PIGK, GUSB, DEFB114, PEX5, OR56B4, OR6C6, OTOA,
WWP1, SERPINA1, OPN5, TSSK4, TXNIP, KLHL24, MBTD1, LAMB2, ABCD1, SLC35B2, EVI2B, ZNG1A, HSF4, FGF9, OGT, ISG20, KHDRBS2, CTSK, PSMD5, MRPS17, DUS4L, NFATC2, FNBP1, CNTD1, FBXL20,
FOXD4L3, GPR22, SMAD2, FAM110B, RAPGEF2, NME7, ATP6V0E2, ANAPC13, ZMYM4, SEPTIN2, ZNG1E, IFNA7, SBDS, TMEM78, AMDHD1, GBP7, CCDC102B, MBD3L1, PRELID3A, SRP54, NRDC, GTF2IRD2, EAF1, SIX4, ENOX1,
LILRA4, ZSCAN21, FMO3, CCT6A, CYP51A1, ZNF467, RTL8B, ZNF678, SLC30A5, ZNF681, AKR1A1, ZNF354A, DAB2IP, UBE2Q1, PLGLB1, KRT86, HLA-DRA, RALA, ANGEL1, AVIL, DLG4, TPK1, OR8B8, WDR7, ZNF3,
NKAP, IER3IP1, INTS3, KCNA1, TIPRL, DDX20, ASH1L, GHDC, ZNF81, ARID2, NDUFC1, YIPF6, ABCD3, ZMAT4, CRABP2, ONECUT2, SUSD2, ZNF235, OR4M1, TAOK1, PRG4, OR8H3, ATP8A2, FBXW2, RTL1,
FAM106A, ZNF691, RPL10, CRYL1, TTC6, KIF6, FOXN2, ZNG1C, PARD3, ATG10, XPO4, HACD3, PCM1, MGP, TMEM68, PAQR6, DSTN, HDX, OR10R3P, NPC1, LTB4R2, LTF, GRM8, DNAJB14, TAS2R60,
ZNF107, DDC, CCDC66, SLC16A4, ACVRL1, NANOGP8, QPRT, DMRT1, TRAPPC3, ZNF493, SPIN2A, IL6, OR5T2, INSIG2, CNTNAP2, QRSL1, DNAI4, TSPYL1, MAFB, ZNF300, ZNF764, NBPF3, AMACR, FAM20A, PTPRQ,
HSD3B7, ABCA3, GPM6B, GRAMD1A, BPNT2, TSPAN18, SURF1, RNF32, JUND, PDSS1, ZMAT1, DPPA5, GPR35, DOCK7, DEFB108B, DHRS4L2, CDY2A, TOP2B, TP53INP2, CLSTN2, IFNAR1, TMEM164, GUCA2A, SPEF2, CCNI,
OR2F1, ARNT2, MGAM, RHOH, CDIPT, SETDB2, GSTA1, HGD, ARHGEF6, SFMBT2, SCNN1B, PKIB, HESX1, TSN, FGFR1, B4GALNT2, ARRDC5, ZNF174, CHN2, COX18, ECE1, FAIM2, LINGO1, FAM234B, SETD3,
CHI3L2, AZGP1, MTMR8, SEC24A, SDC2, ZNF394, ST8SIA6, KRTAP4-3, KCNIP1, IMMP2L, PRRT3, CDKN2B, MRPS21, RPL10L, ZNF547, DCTN2, RPH3AL, ZNF233, IDUA, ALDH3B2, OR8B2, ACOX2, DNASE1L1, ZNF625, PDZRN3,
CPNE4, DPEP3, FBP2, SNCAIP, ATP6V0A4, CDON, MARCHF10

Set: HCC1500
disease: primary ductal carcinoma (Cell Line Ontology, CLO_0003639)
